Organism: Caenorhabditis elegans
Source: GTRD 18.06
Method: at least one ChIP-seq meta-cluster of the factor in the promoter, -1000 to +100 bp from the transcription start site

Bound genes (1942):
ubr-5, fust-1, T24D1.3, npp-21, npp-8, tag-65, prp-19, glh-4, Y37H2A.7, F27C1.2, CD4.11, 21ur-7860, tag-340, T28A8.3, R06F6.8, srx-89, C18A3.12, gclm-1, LLC1.120, otub-2, tsr-2, rps-3A, fzy-1, anr-38, mtss-1,
C09H10.13, F52C9.10, C02B10.4, dnj-16, fic-1, hat-1, fbxb-85, F08G2.4, F56F3.10, rme-2, nhr-191, hpr-9, F27C1.17, eel-1, Y24D9A.9, ech-4, F32H2.10, ubxn-3, T27A3.9, B0001.10, F54E7.11, hsp-4, edg-1, klp-15, C05C10.5,
F35C5.1, D1046.t1, sms-3, tmem-39, F55A11.7, C24G6.10, mrg-1, nex-1, mfsd-13.1, ngat-1, acs-13, gex-3, ugt-40, fubl-4, F08G5.t3, nspg-3, 21ur-11631, Y55F3BR.9, top-2, Y52E8A.6, T06D8.13, C08D8.3, prp-8, F42H10.6, mir-353,
usp28, abhd-11.2, T03F7.8, fbxa-90, ntl-2.1, K08F11.6, xpa-1, R31.2, rsd-2, Y4C6B.1, C52E4.14, ceh-92, hyl-1, F53F4.4, W06A7.12, nuo-1, B0228.7, smc-4, C02F5.10, bath-5, hex-3, set-2, Y41E3.8, Y39G10AR.26, rpl-19,
F29C4.9, Y47D3A.20, Y37E3.22, crn-1, knl-3, mip-1, ppw-1, lip-1, Y55F3AR.2, sls-2.18, Y54G11A.3, hrdl-1, pqn-71, bath-19, gad-1, rpb-3, dld-1, Y59A8B.21, flh-1, cosa-1, snpc-3.3, F57B10.17, F01D5.14, rmh-1, Y7A9D.t2,
Y53C10A.1, T03F6.3, zhp-3, ile-2, pqn-20, ndua-8, bub-1, pola-1, mcm-10, imb-3, ima-1, Y47G6A.25, rbr-2, prp-31, T23F1.8, fbxa-108, nos-1, ani-3, Y4C6B.7, mec-6, nra-2, scm-1, cey-3, eif-3.B, F59C6.15,
bath-28, M02F4.t1, gld-3, WBGene00195249, slfl-3, sdha-2, T23F1.t1, K07D4.2, C17G10.14, F59A7.8, pars-1, let-607, sdhd-1, rheb-1, nhr-86, ddp-1, spe-15, ythc-2, cfim-1, rpl-37A, K02C4.2, F58G1.2, lig-4, skpt-1, chs-1,
fbxa-215, F55A11.11, snu-13, srpr-2.1, Y71F9B.24, mtm-1, F43G6.16, zen-4, icp-1, drr-2, pcn-1, syp-2, npp-12, cox-5B, rps-24, asfl-1, K10D2.5, xnd-1, T21B10.3, Y56A3A.31, cyk-7, rod-1, lact-9, W04C9.4, Y102A5C.4,
F44E2.9, Y82E9BR.19, pot-2, ari-1.1, mex-6, mrpr-1, ptc-1, lin-61, B0303.4, hrpu-1, lsy-22, scc-3, Y48G10A.2, F44E5.4, fbxa-94, mex-3, smo-1, R148.3, abtm-1, T16H12.3, his-68, C14B9.10, trap-1, fbxc-23, T06D8.11,
gldi-5, F10D2.13, sec-24.2, H41C03.3, tat-3, R151.11, gpi-1, asg-1, egg-5, C04G6.12, C05C10.7, puf-10, daf-16, uvs-1, T16H12.1, rpl-7A, com-1, ztf-7, T19C4.16, rsp-7, memi-1, set-21, C47G2.3, C28A5.2, pde-12,
Y39G10AR.30, usp-39, gex-5, hcp-3, rde-4, eri-9, C26E6.12, smr-1, tasp-1, Y54F10BM.12, mrt-1, F07C6.5, K09H11.9, Y71F9AL.19, cpar-1, tre-1, mex-5, T19C4.11, ZK675.7, T28D6.13, ran-5, C18F3.9, Y49A3A.6, klp-19, rpl-36A,
imb-1, F02E9.7, ekl-1, T06G6.15, uncp-18, aip-1, R07G3.15, ZK632.16, htz-1, pqbp-1.2, eelo-2, ZK632.11, prg-1, ttc-7, Y48C3A.20, pnc-1, D1037.1, Y53C12B.1, set-9, scc-1, mig-5, smu-1, lin-23, Y41D4A.6, clec-169,
C28A5.t2, T22D1.5, T07F8.4, eftu-2, smn-1, vps-15, grp-1, F32D1.7, rplp-2.1, 21ur-13616, fbxa-140, rsl-24D1, T19H12.2, H27M09.5, nifk-1, spat-1, ifet-1, F35C11.11, Y47D3A.1, Y106G6H.16, linc-92, K02C4.8, cin-4, jhdm-1, T28B11.1,
pyp-1, dnj-8, btb-4, Y87G2A.18, lpd-9, cids-2, nduc-2, par-2, rps-10, F13D12.5, ant-1.1, Y75B12B.1, 21ur-5867, phip-1, C01F6.15, ubc-7, dgtr-1, nfx-1, elof-1, F57F5.7, ccnk-1, wve-1, T10C6.6, B0280.22, slc-25A32,
C24G6.8, bir-1, F55A11.10, rpl-34, madf-11, F56F11.4, W05F2.6, F43G9.16, Y38F2AR.14, hmg-4, pycr-4, nud-1, F36H1.14, Y106G6E.7, Y73B6BL.45, eif-3.H, F17C11.15, otpl-7, F42H10.14, ttr-53, fil-1, C41C4.15, T08B2.t1, Y94H6A.3, wht-3,
memb-2, cyc-2.1, rsu-1, ife-3, ctf-4, T11G6.2, Y102A5C.2, ruvb-1, tebp-2, ulp-5, prmt-9, F01D5.12, mir-40, C34C12.8, znf-706, ZK897.3, mcm-6, ppk-2, M162.9, mir-41, lhgd-1, slc-36.1, snx-3, rbc-2, Y39A1A.22,
Y48G8AL.18, ubq-2, M01G5.1, heri-1, Y55F3BR.18, nova-1, rpl-41.2, F36H1.12, R11H6.2, C07H6.2, 21ur-15058, dnj-23, hyls-1, mip-2, spgt-1, wago-4, cup-2, clec-88, cdd-2, orc-1, tbb-1, pcaf-1, F56D1.8, eif-3.J, D1044.1,
ZK1307.8, cka-1, plin-1, lst-1, C08F8.3, Y54G2A.70, T04A8.17, fbxa-197, C35D10.7, oops-1, mvb-12, C16C10.13, icd-1, ufd-2, hmg-6, cnx-1, npp-3, aakg-5, M01E5.3, inx-22, sin-3, F31F7.6, tmem-107, aakg-1, msh-2,
cpn-1, ztf-17, linc-153, cox-6C, T23F11.7, C16C8.16, ccr-4, atgl-1, rps-11, K08F11.7, ham-3, hrde-4, Y111B2A.12, ears-2, usp-4, pie-1, F35G12.7, arrd-13, F46E10.3, F25F2.1, F09G2.1, crld-1, zim-1, C01G12.12, Y111B2A.1,
21ur-15059, rsp-1, ZK507.7, F43A11.8, C16D9.10, fipr-17, C13G5.3, zyg-1, Y66D12A.6, math-1, B0393.10, abcf-2, sas-7, W02G9.9, C17H12.33, nop-1, rpl-29, trap-2, alg-5, sup-5, spsb-2, F56C11.3, Y48A6B.3, trap-3, F54D5.2,
cpsf-4, unc-33, larp-5, Y53F4B.48, cnt-1, F46B6.15, spe-48, Y54G9A.15, set-17, piit-1, pinn-1, gln-6, apd-3, mcm-5, Y39B6A.43, pcrg-1, reps-1, F54C9.16, F54D5.22, rme-1, set-22, C37H5.15, F44E2.10, tomm-20, abcf-1,
ddx-17, slfl-4, H09I01.4, tmed-10, T04C12.29, T26A8.6, evl-14, prpf-4, cyn-4, wbp-4, imp-1, farl-11, C18F10.7, rei-1, lin-54, F32D8.13, T04C12.27, dph-2, F40F8.1, egg-3, gpap-1, Y69A2AR.1, cup-5, tim-1, Y39A1A.t1,
nhr-142, Y49E10.21, B0523.6, E01B7.2, ubr-1, F09C6.10, clec-104, cyld-1, B0280.21, F54D5.9, Y82E9BR.3, Y43F8C.22, vha-8, fbxl-2, F26D11.1, T19C4.12, hsr-9, D1007.20, lin-41, C15C6.5, bath-45, F33E11.2, elli-1, snpc-1.4, bath-29,
mrps-15, K12H6.2, K10C3.8, such-1, F30A10.9, mut-15, dnj-1, unc-11, ari-1.4, rpl-27A, rps-25, mct-5, B0336.14, K11H3.t1, nhr-47, R10D12.13, snt-2, sms-1, scc-2, F07E5.5, nmad-1, cox-6B, R10E4.11, fbxc-46, Y48B6A.16,
Y47H9C.12, hrpr-1, cyb-3, Y45F3A.1, cpsf-1, lron-10, C36E8.11, pdhb-1, C09H10.20, mir-354, rpl-5, R11A8.1, tam-1, C46A5.6, Y25C1A.8, gsp-2, tufm-1, 21ur-12364, psr-1, F38A1.17, cpg-1, fbxa-206, app-1, hcp-1, sec-61.G,
lin-8, Y47H9C.14, F10C1.t1, dnc-4, rsr-1, T22D1.8, DY3.10, Y54G2A.21, pfd-3, M03C11.3, F13H8.13, aass-1, emb-1, cdc-6, T03F1.12, F58G11.4, H06I04.9, F53C11.5, rabn-5, dyf-3, Y73F8A.1173, Y48C3A.25, duo-1, hmg-3, F26F4.5,
vha-18, set-5, sls-2.8, rnr-1, cpr-9, syf-2, Y39G10AR.24, F58G1.12, syx-16, prde-1, T10B5.3, F55D12.5, gmpr-1, F56C11.5, frg-1, mop-25.3, vps-25, rab-8, plk-3, pid-1, mev-1, rbm-7, ciao-1, F35D11.12, haf-3,
ung-1, pgm-3, ZC155.4, ZK973.11, B0412.6, R03D7.2, T24B8.7, cmtr-1, E02D9.1, C18D11.3, wip-1, dpy-26, clr-1, rpn-11, T08B6.64, Y22D7AL.t3, C56A3.8, coh-3, fbxc-45, sls-2.1, F57A10.2, taf-4, rpa-2, cyb-2.2, mrpl-28,
R151.12, sna-3, F58D5.t1, pdhk-2, F54E12.2, rsp-5, cey-2, wdfy-2, sun-1, szy-4, cep-1, C30G12.1, nos-3, ccdc-12, cpg-4, nasp-1, htp-1, daz-1, C31H1.98, knl-1, ubh-2, enpl-1, oef-1, hrpf-1, epc-1,
21ur-5629, copg-1, arid-1, fbxa-106, spd-5, fahd-1, col-38, R148.4, rps-28, puf-11, F48A11.7, mir-4932, Y60A3A.19, ppm-1.H, puf-3, 21ur-11529, K10C3.4, 21ur-11151, egg-2, ppfr-1, CD4.17, syp-4, ave-1, sgt-1, F42A10.12,
Y62F5A.14, H25P19.1, F44E5.5, K10C3.9, Y67A10A.14, csc-1, F44G4.3, F52C6.4, C09H10.11, dnj-13, psf-3, afmd-2, 21ur-13866, hsp-60, oxy-5, dsb-2, C27F2.10, R02F2.7, C33B4.4, rnh-2, C17H12.2, wht-2, C10C6.8, B0285.16, larp-1,
F59A3.2, C48B4.11, F08H9.11, C26H9A.3, M106.6, ubh-4, F10E7.5, F44E7.9, lelo-2, rps-7, npp-14, C27F2.7, W03C9.t1, W08G11.6, Y71H2AM.20, gck-2, ceh-100, C16D9.11, Y23H5B.10, ZK616.5, C56C10.15, F14D2.11, M04F3.4, K11H12.13, C24A11.13,
chmp-7, hpo-15, pph-4.1, F48C1.6, dcs-1, elmd-1, Y75B8A.31, kin-35, lrg-1, ubc-6, Y65A5A.2, K11C4.7, bckd-1A, 21ur-10927, C25D7.18, txbp-3, ima-2, ahcy-1, pus-1, zipt-11, bath-42, 21ur-9650, pmp-3, C16C2.9, F15D3.t1,
hmgs-1, ubq-1, F13B12.1, mcm-7, Y22D7AL.17, Y7A9D.65, ran-1, T19E7.22, rpn-6.1, clsp-1, Y53F4B.9, D1046.11, enu-3.3, Y37E3.29, his-42, Y69A2AR.39, rha-1, F54D10.5, pqn-53, rec-8, lin-3, dcn-1, C37H5.5, ZK1067.t1, mogs-1,
dnj-28, ZC404.1, Y32H12A.8, ify-1, D1044.6, athp-1, pes-9, crh-1, W03C9.9, 21ur-3995, Y54G2A.45, Y57G11C.499, nkcc-1, C34F11.13, anat-1, erh-1, C28A5.1, R13H4.11, maph-1.2, H04D03.2, fbxa-210, atp-1, F58D5.5, rpb-6, disl-2,
F01G4.4, Y111B2A.2, fib-1, Y37E3.21, mei-2, rpl-22, C27F2.9, sec-24.1, Y34D9A.3, Y55B1AR.2, gon-14, C07A9.14, F08G5.3, puf-6, akir-1, nono-1, T04C9.8, F44E2.8, Y54F10AR.1, ztf-3, C29E4.13, rga-3, rpb-10, ppm-1.D, eef-2,
oma-2, C49A9.10, W06A7.8, T28D6.10, F10E7.11, twk-5, W01D2.3, gldi-8, C38D4.10, Y48G1C.8, Y39A1A.21, npp-15, Y53H1A.2, gst-27, C54C6.9, moag-4, F08B6.6, inx-14, sls-2.16, npp-11, W01A8.2, ppw-2, T19C4.t1, hacl-1, B0412.7,
spcs-3, rsy-1, tdp-1, skih-2, C36B1.16, efl-1, ptps-1, gcy-33, C18E9.5, set-4, F08H9.10, hecw-1, K07A1.1, zhp-2, ego-1, mafr-1, F32A11.1, gfat-1, fbxa-217, C29H12.2, znf-598, Y22D7AL.6, pdxk-1, tsn-1, F39B2.14,
cpz-1, ZK970.11, K01G5.11, H36N01.5, T06G6.13, sod-2, B0035.15, spk-1, EEED8.14, T07D4.5, F08G5.t1, bath-2, B0035.18, teg-1, Y54G2A.t3, T04A8.8, C37H5.16, trr-1, ska-1, D1007.22, Y62F5A.12, D1069.3, linc-8, bre-3, mms-19,
D2030.7, C24G6.12, rsp-6, F42A10.t1, T24H10.4, plk-2, C10C6.13, ruvb-2, pig-1, cash-1, dph-3, rpl-21, zfp-1, W04D2.14, fkb-6, cct-1, C16D9.13, M117.3, nduf-2.2, pcbd-1, gyg-2, sec-31, klp-18, hsp-6, gln-5,
lipt-1, mrps-28, T03F7.14, fbxa-207, set-26, npp-6, C46C2.12, lsm-1, spe-44, nyn-1, Y73B6BL.29, bath-15, Y50D4C.8, rnh-1.2, saps-1, F25B4.4, let-630, hus-1, clpp-1, F09E5.11, sqd-1, W03F8.4, dpm-3, K10C3.10, Y82E9BR.30,
C05B10.18, supr-1, egg-1, rpl-15, thoc-3, trcs-1, R119.1, srg-18, F42C5.12, mob-3, rpa-4, rps-13, ctnb-1, F56C9.6, F56F3.11, C50F4.4, par-3, 21ur-8976, Y77E11A.7, T05B9.1, Y53F4B.11, C56G7.t1, T10B11.8, C13G5.2, rpl-12,
F57F5.t1, snr-6, nol-58, F31D4.2, ZK524.4, ral-1, EEED8.3, nduf-9, W02G9.t1, C08D8.6, his-67, gtf-2H3, rab-5, syp-5, 21ur-6749, rab-30, C34D4.4, C06A6.4, 21ur-12380, ubl-5, gna-2, Y52E8A.1, snr-4, ndk-1, cpna-3,
metl-1, F25D7.10, F54C9.17, unc-101, F54E7.10, eef-1G, hgap-1, hgrs-1, F26F2.7, npp-27, aptf-3, F11A10.6, memi-3, sec-61.B, linc-74, Y47D3A.33, mzt-1, hpo-9, Y39A1A.29, F08G5.18, Y41D4B.4, szy-20, ZK484.9, B0336.16, F14E5.2,
sna-2, C16C8.5, fbxa-193, C23G10.7, gcn-1, C56G7.4, atfs-1, M88.10, rps-19, srp-7, rps-23, mir-253, ndua-7, emc-1, C24H12.4, ztf-9, oma-1, arp-11, B0495.9, yif-1, F46F11.8, mesp-1, ZK507.t1, Y7A9D.63, R12C12.6,
vps-72, gld-2, sls-2.4, ire-1, T24G10.2, ska-3, R07B7.2, fubl-1, chc-1, rib-2, K07C10.6, rps-9, C16A11.4, rpl-38, C36B1.11, tcab-1, T23F1.t2, W06H8.15, F57B9.1, bmk-1, agt-2, cert-1, rab-18, jtr-1, ect-2,
C41C4.11, F07A11.9, hadb-1, M02F4.t2, mcm-2, phb-1, patr-1, 21ur-13301, cyp-31A2, immt-2, ncap-1, F29B9.11, ecps-1, F56C9.3, F18A1.7, tag-353, nex-2, czw-1, rfc-4, Y82E9BR.t1, fbxa-121, cyb-2.1, F11A5.14, R10E11.9, K01C8.2,
sco-1, Y62F5A.16, sri-5, T06C12.16, mrpl-35, M01E5.t1, Y71D11A.7, ZK632.10, K11C4.6, nep-26, F13H8.2, viln-1, hsp-90, hcp-4, T12G3.9, swsn-3, C51F7.4, emc-2, F07C6.4, rpl-6, 21ur-12756, sls-2.9, Y75B8A.49, M142.5, Y22D7AL.10,
smc-3, K11H3.t2, zwl-1, cup-14, bmy-1, Y23H5A.2, C08H9.16, cul-4, dhs-11, C28A5.11, klc-1, Y37E3.20, tmed-1, lin-5, K01C8.11, F56D1.14, D2089.8, dna-2, ekl-4, C14B9.13, pif-1, crh-2, famh-136, ZK287.7, lmd-1,
F32B5.9, B0001.7, clec-91, gbas-1, btb-1, rpl-23A.2, C47D12.2, C16C8.11, M117.12, W02D9.4, rps-26, F12F6.14, smcr-8, F09E5.18, R05D3.3, D1046.6, C15C6.t1, zip-4, F44E7.5, toe-2, rif-1.1, ZK643.2, F59C6.19, jmjd-4, F39G3.3,
T13F2.6, T12G3.2, 21ur-14318, fre-1, T24H10.1, Y7A9D.62, rpn-5, vps-32.1, xrep-4, ftr-1, lin-53, him-19, taf-12, Y41E3.459, C01G8.1, ssp-28, lias-1, smg-8, rocf-1, mig-22, fcd-2, rps-12, lab-1, E02C12.12, vps-18,
F53H1.3, W05B2.8, R11H6.5, copz-1, prom-1, chaf-2, lbp-9, ain-2, ppm-2, mir-5549, cap-2, nog-1, marc-3, mjl-1, rfc-1, srw-90, C09E7.7, spsp-1, spd-1, gmps-1, F53C11.4, W04D2.7, Y66D12A.19, mtrr-1, 21ur-11275,
C34B4.5, H06I04.8, eif-3.I, hmp-1, grld-1, Y43F11A.6, F44E7.17, K04G7.1, T19B4.8, Y71F9AL.9, rps-27A, tofu-1, C34C12.2, par-5, gldr-2, Y110A7A.15, F20D6.9, K07A1.17, aspm-1, T04D3.t4, rpb-11, H21P03.5, sre-23, linc-27, ccz-1,
Y87G2A.1, Y54G2A.73, F27C1.16, dad-1, xpf-1, F10E9.5, smu-2, F45F2.11, ZK265.11, syf-1, gpb-1, svh-1, T28D6.15, 21ur-6425, sld-2, H27M09.6, R02F2.4, C41D11.3, Y48G8AL.17, bath-27, R31.6, nlp-36, gskl-2, ddx-15, F25D7.7,
mtm-3, cyp-31A3, har-1, 21ur-3718, Y74C9A.6, perm-1, C06A1.4, ced-9, Y54G11A.17, Y53F4B.47, did-2, col-63, Y37H2A.12, pgam-5, pld-1, prg-2, swsn-2.2, F26E4.16, puf-8, Y37E3.27, mcm-4, K11H12.t1, rbm-39, M28.13, hgap-2,
F55G1.6, B0286.1, F19B6.1, fbxc-44, syp-3, paqr-2, K11H12.8, egc-3, E02H9.3, eif-3.C, znfx-1, anmt-1, mir-38, T01C3.3, C34B7.1, hsf-2, pgk-1, fbxa-145, spat-2, mtr-4, mrpl-40, H05L14.2, gpa-1, fli-1, Y14H12B.2,
T06D8.17, K02A11.12, D2005.3, T04C9.11, cogc-2, K06H7.7, fbxa-212, K01G5.10, ugt-12, gpr-1, ndub-8, srpa-68, sas-5, nol-6, C15C6.3, pdtf-1, hpo-29, F38E11.10, C08F8.9, vha-13, ssup-72, dnj-20, rpl-17, mrpl-15, Y45G12B.2,
T23H2.3, T07A9.15, srz-97, mir-4936, egrh-2, F32E10.10, glp-1, F21F3.7, Y94H6A.5, atad-3, C14B9.t2, spd-2, D2005.4, akap-17A, set-16, Y106G6H.6, gcc-2, catp-6, gkow-1, cyc-1, ZK792.7, ZK643.9, tif-1A, srh-16, mcu-1,
otub-1, deps-1, K11H3.4, vtip-1, F56G4.6, tdc-1, algn-6, alh-3, gld-1, wdr-46, cpb-3, cpg-2, klp-16, 21ur-13751, sqv-8, F09E5.3, Y34D9A.7, dhhc-11, pos-1, Y39B6A.42, Y17G9B.5, W04C9.2, Y67H2A.10, T12C9.7, F26E4.14,
K02A11.11, C05H8.4, epg-8, T23F1.9, T20B12.3, F57C2.5, Y54G2A.12, mcrs-1, egg-4, F18A11.6, rps-18, asb-1, mir-39, F42H10.16, Y46H3C.6, ani-2, Y71G12B.30, tba-2, kbp-4, npp-7, hars-1, K03H1.7, bath-30, attf-6, Y57A10A.1,
hach-1, mics-1, T12G3.4, pas-4, tcer-1, Y66D12A.16, thoc-7, sam-4, ddx-19, C16A11.2, rnp-8, rpr-1, 21ur-11100, T08B2.13, D2045.5, ZK593.13, mrpl-23, toca-2, msh-5, ZK973.1, rps-17, spcs-2, dkc-1, T06E6.1, rec-1,
K11H12.12, Y48G1A.2, F10E7.2, clec-57, F20D12.12, 21ur-13227, Y32B12B.2, frm-1, T27A3.12, chk-2, nhr-23, egg-6, rgr-1, F10E9.4, C55B7.11, ekl-7, Y62F5A.15, sgo-1, Y54E10BR.2, T26G10.1, C16A3.15, hsp-16.20, F12F6.13, R12C12.13, atp-3,
rpb-7, dnj-9, mbtr-1, cel-1, smz-1, mtcu-2, F40A3.3, jmjd-1.2, C41C4.9, ntl-4, Y49F6B.8, F58G1.11, F38E11.9, F28D1.13, atx-2, acin-1, era-1, spig-18, fog-1, R06C1.4, prp-40, him-5, ZK1320.9, Y69A2AR.36, gpd-1,
C28A5.7, ZK897.9, rpoa-1, Y43F8C.13, ZK1067.10, F10E9.11, ehs-1, F55A11.8, F44E7.4, snpc-3.1, C52E4.8, ZK897.4, imp-2, spo-11, C04A2.t1, herd-1, T08G5.11, F44E5.16, F11A10.9, M03A1.12, vamp-7, algn-13, unc-16, mbd-2, T05A12.4,
T23D8.10, tofu-6, F47G4.9, Y39B6A.37, rsp-2, sup-35, rpl-10a, ucr-1, Y39G10AR.9, B0334.17, Y49E10.16, 21ur-10291, mir-4934, ell-1, B0334.12, npp-20, wapl-1, maph-1.3, Y53F4B.19, B0564.2, lex-1, C37A2.8, sys-1, F42A10.t2, K12D12.5,
dkf-2, adal-1, cnk-1, rps-3, K12H4.5, rad-54.L, ntl-11, fbxc-43, apg-1, 21ur-4486, Y71H2AM.11, nfm-1, sar-1, cpt-2, dvc-1, nssp-7, 21ur-3824, copd-1, cept-2, C27H5.9, F55A11.13, ada-2, ints-4, B0285.t1, mpc-1,
bath-24, R04F11.2, F22D6.14, klp-10, fbxa-95, sre-1, tsp-12, eef-1A.1, ehbp-1, Y24D9A.14, F25H2.15, 21ur-138, pash-1, F10C1.16, Y22D7AL.t4, F39H2.3, dnj-19, Y67H2A.2, vig-1, unc-31, smc-5, F14H8.8, ZK643.5, hrpk-2, Y54E2A.8,
F26F4.14, gmn-1, sls-2.5, Y111B2A.34, rpl-24, mat-1, istr-1, M04F3.2, sfxn-1.4, C25G4.3, C28A5.12, R05F9.14, E04F6.6, hpo-18, F08G2.10, C05H8.3, erfa-1, F30H5.4, T19B4.9, usp-48, F08G5.t2, mif-1, T05A12.3, M01F1.4, bop-1,
vha-7, R74.8, sec-8, btbd-10, Y48A6C.4, T01H3.7, nmat-2, snpc-3.4, F55A11.1, C09G5.7, W09C3.3, taf-8, pqn-59, W04C9.6, bath-44, ttc-5, pas-6, clh-5, R74.11, W03F9.1, fbxa-117, R04F11.5, rps-29, cox-14, T07C4.3,
E01A2.9, rsa-2, lin-9, mom-2, K07C10.t1, hop-1, hpr-17, letm-1, clu-1, F25D7.11, snpc-3.2, puf-7, nrde-2, M03D4.78, daf-2, gei-14, mes-2, F07F6.7, pgl-2, dcaf-1, Y48G1C.12, rpl-18A, mir-35, mrck-1, sls-2.17,
21ur-13828, ZK265.10, W05F2.3, F43G6.3, figl-1, F35C11.5, rps-20, hxk-3, dot-1.1, sec-61.A, coh-4, cct-8, dnsn-1, C51F7.3, rpl-35A, pabp-2, pid-5, rpl-35, lin-7, F14D2.8, Y51H7C.3, Y23H5B.7, T21B10.4, znf-236, nstp-10,
coa-7, maa-1, gon-4, C56C10.14, ZK994.t2, ccch-3, cct-5, C14C11.7, math-31, aldo-2, lotr-1, mes-6, F14B4.t1, atm-1, snr-3, tag-77, Y14H12B.1, C36A4.4, ZK897.2, H14E04.2, hcp-6, mdt-22, hrde-1, 21ur-12279, W08E12.7,
gpd-4, fipp-1, F10G7.9, csr-1, Y38F2AR.16, snpn-1, dnpp-1, aka-1, gcna-1, sas-4, Y69A2AR.18, T11G6.5, uba-2, F25D7.9, K07C10.2, ran-4, H14A12.3, prdx-2, WBGene00022116, T02E1.9, K05C4.4, Y41D4A.4, acdh-13, dhs-8, F59C6.18,
ptpn-22, C47E8.4, syx-5, F59E12.14, plk-1, C26D10.4, C13B4.1, lep-2, mca-3, C26C6.14, mrpl-12, iscu-1, plrg-1, hmg-12, bath-7, polk-1, ivph-3, imb-2, W09C3.4, W06B4.1, fog-2, D1086.5, btb-20, dnc-3, scav-3,
K07C10.5, K09H11.16, F36A2.7, ecps-2, atg-4.1, gfat-2, R05H5.3, C48B4.7, linc-44, 21ur-14981, mir-36, slc-25A42, K05F1.6, rpn-6.2, cwf-19L2, Y65B4BL.4, F22B7.t2, mrps-21, Y55F3BR.17, rbg-2, Y52E8A.2, F38B7.13, syp-6, R06C7.2, chst-1,
ZK484.10, rpl-3, nfi-1, tra-1, smi-1, mir-37, rpoa-2, Y110A2AR.1, F52C9.t1, R10E4.9, B0250.7, K10H10.11, usp-50, unc-40, rpa-1, T27E9.2, W06D4.3, nasp-2, algn-5, rpn-2, frl-1, F09E5.9, ZK994.7, cbd-1, C18A3.14,
icln-1, Y75B8A.23, B0511.19, T22C1.12, fbf-2, H09I01.2, sls-2.7, F11A10.5, T24B8.12, acl-8, C10G11.12, C16A3.11, 21ur-9710, mog-4, Y24D9A.10, his-74, Y48G1BM.8, far-4, F10E9.7, scpr-1, dohh-1, rfp-1, kdin-1, smg-1, syp-1,
T15B12.t1, ZK1127.5, C14B9.15, sup-6, H36N01.1, 21ur-13979, Y82E9BR.27, intk-1, W01G7.4, gpr-2, glh-2, attf-3, aps-3, wago-1, hel-1, cox-5A, Y6D1A.1

Factor: lsl-1 (C2H2-type domain-containing protein)
